# aminobutyraldehyde dehydrogenase (NAD+) activity

Organism: Mus musculus
Source: Gene Ontology annotations
Aspect: molecular function
Evidence codes: IBA biological aspect of ancestor; IEA electronic annotation; IMP mutant phenotype; ISO sequence orthology; ISS sequence or structural similarity

Catalysis of the reaction: 4-aminobutanal + NAD+ + H2O = 4-aminobutanoate + NADH + 2 H+.

Genes annotated directly (3):
- Aldh1a1 (aldehyde dehydrogenase family 1, subfamily A1): enables, IMP PMID:26430123; IEA
- Aldh2 (aldehyde dehydrogenase 2, mitochondrial): enables, IEA
- Aldh9a1 (aldehyde dehydrogenase 9, subfamily A1): enables, IEA; ISS; IBA; ISO

Identifier: GO:0019145
Parent terms: is a aldehyde dehydrogenase (NAD+) activity
